# negative regulation of complement activation, alternative pathway (GO:0045957)

Organism: Homo sapiens
Source: miEAA, GO Annotations indirect mature

microRNAs (2):
hsa-miR-183-5p, hsa-miR-218-5p
